Therapeutic Target Database, clinical trial target

Drugs by highest clinical status
Phase 3: Rocatinlimab
Phase 2: GBR 830 (antagonist); PF-04518600 (agonist); INCAGN01949
Phase 1/2: INCAGN1949 (agonist)
Phase 1: Anti-OX40 mab (modulator); MEDI0562 (agonist); BGB-A445; YH002; TRemelimumab + MEDI0562 (agonist); TAK-252
Investigative: YH006

Function: Receptor for TNFSF4/OX40L/GP34. Is a costimulatory molecule implicated in long-term T-cell immunity.
Synonyms: Tumor necrosis factor receptor superfamily member 4; TXGP1L; TAX transcriptionally-activated glycoprotein 1 receptor; CD134; ACT35 antigen
Gene: TNFRSF4
Target: OX40L receptor (CD134)
